# Dgenes downregulated in HIV+ cancer samples

Organism: Homo sapiens
Source: Enrichr library Enrichr Users Contributed Lists 2020
Set type: gene lists contributed by users
Resource: https://maayanlab.cloud/Enrichr

Genes (386):
PIK3CA, SNRPD1, ARFIP1, UHMK1, AP1AR, TMPO, SNRPGP15, NUDT3, MFSD1, COIL, FAM20B, SAP30, ANAPC11, EPM2AIP1, TOP2B, PFDN2, ALDH1A1, SLC30A6, USP48, CGGBP1, SNX2, GPD1L, CNIH4, UBE2T, RAB28,
ACAP2, TIFA, SEC62, ADO, GATC, LRRC8B, SAR1B, TBC1D9, PPA2, THUMPD1, RNF7, SMC3, RPE, CSNK1G3, ANKIB1, RILPL2, EIF1AX, STAG2, CCNG1, CUL2, HLTF, SENP2, SENP1, COX6A1, NECAP1,
TMEM167A, SRSF7, CABLES2, SLC4A11, NSF, PPP3CB, NFYB, HNRNPH3, USP33, RBX1, ZNF639, MANSC1, NCOA1, MAN1A2, PRRC1, HPS3, CALM2, NDUFAB1, FANCL, SAMD8, TRA2B, RSRC2, MDH1, PRKY, NDUFS1,
ATXN10, ELAVL1, CMC2, IGFLR1, UCK2, RPA3, SBNO1, CDC42SE2, TMEM167B, ACTL6A, FMR1, PSMD10, IPO8, STT3B, CNOT7, SMARCA5, CDC23, CKLF, UQCRFS1, SCOC, EIF4EBP3, CTNNA1, TBK1, SDE2, SLC25A44,
CYP20A1, RPEL1, NEK2, CBFB, SUMO2, HNRNPR, MPC2, SARNP, LAMTOR2, GATAD2B, BRI3, NUF2, SRSF1, TMEM60, RBMX, SLC30A7, LMNB1, KHDRBS1, FASTKD2, MDM2, HOXB2, DCK, PDHA1, APOC1, CHCHD1,
COMMD2, ENOPH1, PRKAR2A, TMEM50B, ABHD10, RIBC2, SCP2, SRP9, RAB21, NDUFA2, LAMTOR3, ANKMY2, NDUFA1, PRPF38B, XPO1, MAT2B, UBXN2B, RLIM, UBAP2L, ZMYND11, KRCC1, NUDT16, SIRT1, ELF2, ARHGAP11A,
MCCC1, KIF11, MRPL35, MRPS14, SNRPE, ALG6, CAND1, SLC35A5, GMCL1, FGFR1OP2, NDUFS4, MCCC2, MATR3, ANP32E, RP2, RAD17, FUNDC1, SUZ12, ZNF638, PRKAR1A, PPM1B, CCDC34, DUSP12, YIPF6, DYRK1A,
GFPT1, EIF1AY, FLT3LG, MRPL42, HMGB2, UCP2, SEC22A, CUL3, LEMD3, CEP70, SLC35A3, SLC25A40, LANCL1, NDUFB5, PRKX, GPN3, MOB1A, PRKACA, IRF2, CNOT6, NCBP2, SNX27, PEX11B, RBBP4, ALKBH5,
SUDS3, PRDX6, RFX5, CHTOP, AFTPH, NSL1, EIF4A2, ISCU, ZNF148, SLBP, PRMT6, ATPAF1, MAGT1, CASK, SYF2, TIMM21, BLOC1S2, OPA1, PTMA, FYTTD1, PHF14, VMA21, PIP4K2A, CDK1, MYNN,
ANAPC16, SUMO1, CISD2, PTGES3, NOAZFP, METTL14, PGRMC2, NFIC, TFDP2, PIGK, CACYBP, PTP4A2, TAF4, MRPL53, ATP6V0E2, ELK4, CCDC142, ZCCHC10, NABP2, TMX4, MRPL44, MRPL47, UQCRQ, SKA2, VPS45,
PPP1CC, ACTR6, PPP4R2, TM9SF3, CREBL2, ZFP62, RCOR3, SPCS1, BTF3L4, SLC30A5, RAD51AP1, ECHS1, SCAMP3, COX7C, PCNP, FXR1, DBR1, B3GALNT1, RNF168, FUCA1, TRUB1, TMBIM4, IREB2, RRN3, SHOC2,
SNX4, ZBTB33, PRKCI, UQCRFS1P1, ZRSR2, PCNA, NDUFB2, C1GALT1C1, TAPBP, NUDT21, GPBP1, ISOC1, WDFY1, CYSTM1, ARL1, TRMT10C, DDX46, BARD1, RRN3P2, ASAH1, ABI2, CLCC1, FAM199X, HNRNPD, SLC33A1,
CUTC, HNRNPA2B1, RAB4A, RNF115, NCBP2L, CPSF6, LUC7L2, KGD4, MPHOSPH10, ATP2C1, CKS2, GMCL2, GFM1, AP3M1, DCUN1D1, MECOM, CAMLG, COX14, SNRPG, TFAM, TERF2IP, PDHB, SENP5, SACM1L, TIMM17A,
RHNO1, POGZ, NBN, HELLS, COX15, HNRNPA3, IFT80, HSPA14, UBFD1, VBP1, METAP1, RMI2, RNF130, LSM14A, ZRSR2P1, RSRC1, RPAP3, SOS1, PHF6, KRAS, PCGF5, PSIP1, AEBP2, TBL1XR1, RFC4,
JPX, NXT2, RBPJ, SOD1, CLINT1, METTL18, COX7B, B9D2, ATG3, APOO, VPS41, PRAF2, PRDX3, SCPEP1, LYZ, RECQL, NDUFA10, ATP6V1A, RAB13, BUB3, PIK3R3, RMI1, RPRD2, TADA1, ARL3,
IARS2, GLOD4, CS, NDUFB4, PAFAH1B3, PGRMC1, SS18, CA11, ATP6AP2, LRRC58, MBNL1
